embryonic digit morphogenesis
Xenopus tropicalis, Gene Ontology annotations

The process, occurring in the embryo, by which the anatomical structures of the digit are generated and organized. A digit is one of the terminal divisions of an appendage, such as a finger or toe.

Identifier: GO:0042733
Parent terms: is a embryonic morphogenesis; part of embryonic limb morphogenesis
Aspect: biological process
Evidence codes: IEA electronic annotation

Genes annotated directly (2):
- map3k20 (mitogen-activated protein kinase kinase kinase 20): acts upstream of or within, IEA
- sall1 (spalt-like transcription factor 1): acts upstream of or within, IEA
